Bone marrow arrest at the promyelocytic stage
Homo sapiens, Human Phenotype Ontology gene annotations

A type of bone marrow maturation arrest characterized by accumulation of neutrophil precursor cells in the bone marrow.

Identifier: HP:0033607
Parent terms: is a Bone marrow maturation arrest

Genes with this phenotype in their diseases (3):
- SRP54 (signal recognition particle 54): neutropenia, severe congenital, 8, autosomal dominant (OMIM:618752, 3/3)
- WAS (WASP actin nucleation promoting factor): X-linked severe congenital neutropenia (OMIM:300299)
- SRP68 (signal recognition particle 68): neutropenia, severe congenital, 10, autosomal recessive (OMIM:620534, 1/1)
